GO term: proteasome regulatory particle, lid subcomplex
Species: Mus musculus
Database: Gene Ontology annotations
Description: The subcomplex of the proteasome regulatory particle that forms the peripheral lid, which is added on top of the base subcomplex.
Identifier: GO:0008541
Parent terms: is a protein-containing complex; part of proteasome regulatory particle
Aspect: cellular component
Evidence codes: IBA biological aspect of ancestor; IEA electronic annotation; ISO sequence orthology; ISS sequence or structural similarity

Genes annotated directly (2):
- Psmd14 (proteasome (prosome, macropain) 26S subunit, non-ATPase, 14): part of, ISS; IBA; IEA; ISO
- Sem1 (SEM1, 26S proteasome complex subunit): part of, IEA

Genes annotated directly: part of, IBA (9):
- Adrm1 (adhesion regulating molecule 1 26S proteasome ubiquitin receptor)
- Adrm1b (adhesion regulating molecule 1B)
- Psmd11 (proteasome (prosome, macropain) 26S subunit, non-ATPase, 11)
- Psmd12 (proteasome (prosome, macropain) 26S subunit, non-ATPase, 12)
- Psmd13 (proteasome (prosome, macropain) 26S subunit, non-ATPase, 13)
- Psmd3 (proteasome (prosome, macropain) 26S subunit, non-ATPase, 3)
- Psmd6 (proteasome (prosome, macropain) 26S subunit, non-ATPase, 6)
- Psmd7 (proteasome (prosome, macropain) 26S subunit, non-ATPase, 7)
- Psmd8 (proteasome (prosome, macropain) 26S subunit, non-ATPase, 8)
